Disease: Leri-Weill dyschondrosteosis
Species: Saccharomyces cerevisiae S288C
Database: Alliance of Genome Resources disease annotations
Description: An osteochondrodysplasia characterized by abnormal shortening of the forearms and lower legs, abnormal misalignment of the wrist (Madelung deformity of the wrist), and associated short stature and has material basis in heterozygous defects in the pseudoautosomal genes SHOX or SHOXY or by deletion of the SHOX downstream regulatory domain.
Identifier: DOID:0060847
Synonyms: Leri-Weil syndrome; LWD; Léri-Weill dyschondrosteosis
Parent terms: is a osteochondrodysplasia; is a Growth Disorders
Evidence codes: IEA electronic annotation

Associated genes (1):
- YHP1 (Yhp1p): implicated via orthology, IEA based on SHOX (Hsa)
